4931406P16Rik
Mus musculus, miEAA, miRTarBase mature

microRNAs (6):
- mmu-miR-129-5p
- mmu-miR-19b-3p
- mmu-miR-297a-5p
- mmu-miR-541-5p
- mmu-miR-547-3p
- mmu-miR-9-5p
